# eukaryotic initiation factor 4E binding

Organism: Drosophila melanogaster
Source: Gene Ontology annotations
Aspect: molecular function
Evidence codes: IBA biological aspect of ancestor; IDA direct assay; IEA electronic annotation; IPI physical interaction

Binding to eukaryotic initiation factor 4E, a polypeptide factor involved in the initiation of ribosome-mediated translation.

Genes annotated directly (5):
- 4E-T (eIF4E-Transporter): enables, IDA PMID:25179781
- cup (cup): enables, IDA PMID:25179781
- eIF4G1 (eukaryotic translation initiation factor 4G1): enables, IPI with eIF4E1 PMID:15804566; IPI with eIF4E4 PMID:15804566; IPI with eIF4E5 PMID:15804566; IPI with eIF4E7 PMID:15804566; 2 more
- mxt (mextli): enables, IPI with eIF4E1 PMID:23716590; IPI with eIF4E4 PMID:23716590; IPI with eIF4E7 PMID:23716590; IPI with eIF4E3 PMID:23716590; 2 more
- Thor (thor): enables, IDA (has input eIF4E1) PMID:11389445; IPI with eIF4E1 PMID:15804566; IPI with eIF4E4 PMID:15804566; IPI with eIF4E5 PMID:15804566; 5 more

Shown not to apply (1):
- Pym (Partner of Y14 and Mago): enables, IPI with eIF4E1 PMID:24967911

Identifier: GO:0008190
Synonyms: eIF4E binding
Parent terms: is a translation initiation factor binding
